# alcohol dehydrogenase (NAD+) activity

Organism: Escherichia coli K-12
Source: Gene Ontology annotations
Aspect: molecular function
Evidence codes: EXP inferred from experiment; IBA biological aspect of ancestor; IDA direct assay; IEA electronic annotation; IMP mutant phenotype

Catalysis of the reaction: an alcohol + NAD+ = an aldehyde or ketone + NADH + H+.

Genes annotated directly (9):
- adhE (fused acetaldehyde-CoA dehydrogenase and Fe-dependent alcohol dehydrogenasealdehyde/alcohol dehydrogenase AdhE): enables, EXP PMID:10922373; EXP PMID:17280641; EXP PMID:2015910; IMP PMID:6998946; 3 more
- adhP (ethanol dehydrogenase/alcohol dehydrogenase): enables, IDA PMID:10406936; IEA; IBA
- eutG (putative alcohol dehydrogenase EutG): enables, IMP PMID:21832992; IEA; IBA
- frmA (S-(hydroxymethyl)glutathione dehydrogenase): enables, EXP PMID:1731906; IEA; IBA
- fucO (L-1,2-propanediol oxidoreductase): enables, IBA
- metL (fused aspartate kinase/homoserine dehydrogenase 2): enables, IEA
- thrA (fused aspartate kinase/homoserine dehydrogenase 1): enables, IEA
- ydjG (NADH-dependent methylglyoxal reductase): enables, IEA
- yiaY (L-threonine dehydrogenase): enables, IMP PMID:21832992; IEA; IBA

Further genes annotated to more specific terms (1):
- yqhD (NADPH-dependent aldehyde reductase YqhD)

Identifier: GO:0004022
Synonyms: aldo-keto reductase (NAD) activity
Parent terms: is a alcohol dehydrogenase [NAD(P)+] activity
Child terms with annotated genes: ethanol dehydrogenase (NAD+) activity (2); butanol dehydrogenase (NAD+) activity (2)
